Disease: Red hair
Species: Homo sapiens
Database: DisGeNET, all sources
UMLS: C0239803
Class: Finding

Score 0.1 to 0.3 (9):
- KRAS (KRas proto-oncogene, GTPase)
- MC1R (melanocortin 1 receptor)
- OCA2 (OCA2 melanosomal transmembrane protein)
- PCSK1 (proprotein convertase subtilisin/kexin type 1)
- PDE4D (phosphodiesterase 4D)
- POMC (proopiomelanocortin)
- PRKAR1A (protein kinase cAMP-dependent type I regulatory subunit alpha)
- TYRP1 (tyrosinase related protein 1)
- ZNF469 (zinc finger protein 469)
